microRNA set: anti-Mullerian hormone receptor activity (GO:1990272)
Species: Homo sapiens
Database: miEAA, GO Annotations indirect mature

microRNAs (1):
- hsa-miR-335-5p
